Organism: Homo sapiens
Source: Harmonizome dataset HMDB Metabolites of Enzymes
Set type: metabolite
Association: protein-metabolite associations by manual literature curation
Measurement: association by literature curation

Genes (34):
CPT1A LIPF CD36 PNLIP LIPE CEL CPT1B MTTP CPT2 CES1 DGAT1 APOA1 P4HB LIPG LPL APOC3 PLB1 MOGAT2 APOA5 PNLIPRP1 LIPA SLC27A1 PNLIPRP2 DGAT2 CETP
PNPLA3 APOB MGLL MOGAT1 LIPC APOA4 MOGAT3 APOE PNPLA4

Set: TG(20:3n6/16:1(9Z)/22:2(13Z,16Z))
Link: http://www.hmdb.ca/metabolites/HMDB53751
